Organism: Homo sapiens
Source: Probes & Drugs

Targets (4):
- JAK3 (Janus kinase 3): cellular pActivity 8.22
- STAT5A (signal transducer and activator of transcription 5A): cellular pActivity 6.16
- SYK (spleen associated tyrosine kinase): biochemical pActivity 6.52
- ZAP70 (zeta chain of T cell receptor associated protein kinase 70): biochemical pActivity 6.7

Compound: PD084641
